# Prostaglandin E2 and Histamine in Gastric Acid Secretion

Organism: Homo sapiens
Source: Enrichr library Elsevier Pathway Collection
Set type: genes taking part in a curated pathway
Resource: http://www.transgene.ru/disease-pathways/

Genes (12):
- PLCB1 (phospholipase C beta 1)
- GNAQ (G protein subunit alpha q)
- GNAS (GNAS complex locus)
- PTGER3 (prostaglandin E receptor 3)
- CA1 (carbonic anhydrase 1)
- HDC (histidine decarboxylase)
- PTGIS (prostaglandin I2 synthase)
- PTGES2 (prostaglandin E synthase 2)
- ITPR1 (inositol 1,4,5-trisphosphate receptor type 1)
- HRH2 (histamine receptor H2)
- TGFA (transforming growth factor alpha)
- PTGER1 (prostaglandin E receptor 1)
